SLR 20
Homo sapiens, Enrichr library DepMap WG CRISPR Screens Broad CellLines 2019

Set type: genes whose CRISPR knockout reduces the fitness of a cancer cell line
Resource: https://depmap.org/

Genes (381):
MRPL24, OPA1, NDUFB7, NDUFAF1, MGAT1, MT2A, NDUFV1, SMUG1, HDLBP, PIH1D1, RBM18, PEX6, CYB5R4, CDC50A, TRNAU1AP, PSAT1, NAGLU, NDUFS8, SIMC1, NDUFB3, NF1, ECT2L, TXNDC17, DTX2, ACSL3,
NDUFA9, CTAGE9, PDCD6IP, NDUFS7, HRAS, KGD4, TRAF2, TEAD1, NPIPA5, WWTR1, SMARCA4, MCM10, PFAS, ALG6, ITGB5, MSL1, RIC8A, AGO2, NDUFA10, PEX1, PAICS, ZNHIT1, LIN37, LLPH, ALG8,
DLD, KDM1A, ATP2B1, NGDN, MATK, TRIM33, NDUFV2, TADA1, SDHAF1, OSBPL9, SLC1A5, IBA57, ADAR, DNAJC21, GPATCH1, LCMT1, TFPT, SLC3A2, ODR4, PRUNE1, PRAMEF17, LEMD2, ATP5PB, OVOL2, CDK4,
YPEL3, MRPL23, OR4N2, H1-4, BET1, H4C12, NMNAT1, LSM10, NDUFB9, DPH2, HAPLN2, PCNT, TSC22D2, CHTF18, EML2-AS1, CTU1, PCM1, BOLA2, MRPL47, SAMD4B, UBE2O, SOCS3, MRGPRX1, SPDYE1, IPO5,
FPGS, AMFR, WARS2, DERL2, TRMT1, MRPL22, DPH5, TBC1D3F, PPP2R2A, PSPC1, SCNM1, MRM2, TRMT61A, LIPT1, CYP4F11, NXT1, ASF1B, EPC2, TBC1D20, NEMF, PXN, HEATR3, ARPC2, OGFOD1, AAAS,
TAF6L, ACOT12, DOCK6, VPS72, COQ7, ABCG1, TAF13, VPS54, UBE2S, TRUB2, DUSP22, FDX2, MRPL1, PABIR1, RPL13A, FIMP1, OGDH, DHX29, TEPSIN, COX19, ATIC, RHOA, MEPE, SSB, ATP5PO,
OR1E2, TMEM242, LUC7L2, TFG, GAB2, NDUFAF7, TFB1M, TRMT10C, OTX1, APC, USP17L12, CBLN1, PKD1, NME6, IDH3A, KRTAP10-9, ADSS2, RPUSD4, ATXN7L3, RSU1, FECH, GTF2H2, ZBTB7A, MTERF4, ZNF133,
UBA6, DCPS, DNAJB12, POLG, NPIPB6, STK11, ILK, OST4, PPP1CC, CTXN1, NSUN4, RB1CC1, CYP4F2, TMCO6, POLE4, SAMD4A, FCHO2, IRS2, TVP23C, SNRPB2, RPIA, LIG1, ATG9A, PRAMEF5, VPS45,
TPM4, UBE2C, GATB, RPP25L, UBE2G2, DHX35, PNISR, CTBP2, C3orf38, COX11, DNAJC13, ADAT3, HSD3B7, MRPL37, ARHGEF7, MRPL46, ANKRD52, EMC2, FLOT1, COA6, CCP110, RAB18, WDTC1, FOXC2, CEP97,
ITGAV, RFK, PPP6R3, NCOA4, DNAJB1, ATPAF2, YME1L1, RNASEH2B, ERCC4, C19orf25, CFAP410, SREBF2, RIF1, CPAMD8, NDUFS1, YPEL1, C19orf67, GPHRA, PITRM1, NDUFC1, ZNF680, SLC4A5, PRPF39, GART, RPL22L1,
TADA2B, USP17L5, BRAT1, DPPA5, SREK1, PPME1, RNASEH2A, TRIM37, PTAR1, WDR83, MDH2, REEP1, MT1H, PTCD1, CSH2, ARMC5, AAK1, CAPS, ZNF658, HLA-A, CSNK2A1, SCAF4, NDUFB2, COX4I1, PLIN3,
FZR1, GCSH, TRIT1, STT3B, SLC35E1, PDCL, FEM1A, THUMPD1, NDUFS3, ATP6V0D1, ABHD17A, ATP5F1A, ELMO2, UFSP2, TRIM49C, FLII, LIN54, JSRP1, TYMS, PAXIP1, MTRNR2L1, MRPS2, ORAI3, UBIAD1, SREBF1,
NDUFA5, ATP6V0A1, SLC25A48, CEP55, BIRC6, H2BC15, PGPEP1, SBK1, ARID3A, SPTSSA, POLE3, MTFMT, EPG5, AMD1, TAF12, PPIAL4G, ATP5PF, ACTR3, CA5A, LIMS1, CCDC137, MICOS13, ARF1, EXOC2, POC1A,
PAK2, CERS2, MRPS28, CS, LENG1, HNF1B, AHCYL1, TMEM208, CHTOP, DOLPP1, H2BC18, KIF2A, TAF5L, GTPBP10, CYB5B, PI4KB, ZNF100, ALX3, ZNF511, PARN, NDUFC2, CEPT1, MTG1, SLX9, DHFR2,
CLK2, NAMPT, TMEM41A, KPNA2, NSD1, SUPT20H, PAGR1, VPS36, ANKRD11, PA2G4, DMRTA2, DAXX, NFATC2IP, SIRT1, VCL, RAD1, ZNF506, SLX1A, TMEM127, COG6, ARMC6, UMPS, SLC39A10, DPH1, SPRING1,
PDZK1IP1, CREBBP, NIPBL, GFM2, FOXL2, DARS2
